Gene set: STAT3_MCF 10A_hg19_1
Species: Homo sapiens
Database: Harmonizome dataset ENCODE Transcription Factor Binding Site Profiles
Set type: transcription factor binding site profile
Association: gene-transcription factor binding site profile associations by binding of transcription factor near transcription start site of gene in cell line
Measurement: transcription factor DNA-binding by ChIP-seq

Genes (2163):
A2M, A4GALT, AAAS, AAGAB, AAK1, AAMDC, AAMP, AARS1, AARSD1, AASDH, AASDHPPT, AASS, AATF, ABCA11P, ABCA12, ABCA13, ABCA15P, ABCA5, ABCA6, ABCA7, ABCB10, ABCB6, ABCB7, ABCB8, ABCB9,
ABCC2, ABCC4, ABCD2, ABCD4, ABCE1, ABCF2, ABCF3, ABCG1, ABHD10, ABHD11, ABHD13, ABHD14A, ABHD14A-ACY1, ABHD14B, ABHD17B, ABHD18, ABHD2, ABHD4, ABHD5, ABHD8, ABI1, ABI3BP, ABL2, ABLIM1, ABR,
ABRACL, ABT1, ABTB2, ACAA1, ACAA2, ACACA, ACAD11, ACAD9, ACADM, ACADVL, ACAP2, ACBD3, ACBD5, ACBD6, ACCS, ACD, ACE, ACER2, ACER3, ACIN1, ACLY, ACMSD, ACO1, ACOT13, ACOT7,
ACOX1, ACOX3, ACP2, ACP3, ACP6, ACSL3, ACSL4, ACSS2, ACSS3, ACTA2, ACTB, ACTBL2, ACTG1, ACTL8, ACTMAP, ACTN1, ACTN4, ACTR10, ACTR1A, ACTR1B, ACTR2, ACTR3, ACTR3B, ACTR3C, ACTRT3,
ACVR1, ACVR1B, ACVRL1, ACYP1, ACYP2, ADA, ADAM12, ADAM17, ADAM28, ADAM9, ADAMTS12, ADAMTS14, ADAMTS15, ADAMTS3, ADAMTS4, ADAMTS6, ADAMTS9, ADAMTS9-AS2, ADAMTSL3, ADAR, ADARB2, ADAT1, ADAT3, ADCK5, ADCY4,
ADCY8, ADD2, ADGRA3, ADGRE2, ADGRF1, ADGRF3, ADGRF4, ADGRG1, ADGRG3, ADGRG6, ADGRL1, ADGRL4, ADH4, ADH5, ADHFE1, ADIPOR1, ADIRF, ADM, ADNP, ADORA1, ADORA3, ADPGK, ADPRS, ADRB2, ADSS2,
AEBP1, AEBP2, AEN, AFAP1-AS1, AFAP1L1, AFF1, AFF4, AFTPH, AGA, AGAP1, AGAP11, AGBL3, AGBL5, AGER, AGFG1, AGFG2, AGGF1, AGO2, AGPAT1, AGPAT4, AGPAT5, AGR2, AGRN, AGTPBP1, AGTRAP,
AGXT2, AHCTF1, AHCYL1, AHCYL2, AHI1, AHNAK, AHNAK2, AHSA2P, AIDA, AIFM1, AIFM2, AIG1, AIM2, AIMP1, AIMP2, AJM1, AK2, AK3, AK4, AK7, AK9, AKAP1, AKAP11, AKAP13, AKAP17A,
AKAP7, AKAP8L, AKIRIN2, AKR1B1, AKR1B10, AKR1C3, AKR1D1, AKT1S1, AKT2, AKT3, AKTIP, ALAS1, ALCAM, ALDH16A1, ALDH18A1, ALDH3A2, ALDH6A1, ALDH7A1, ALDH9A1, ALDOA, ALG10, ALG10B, ALG14, ALG1L1P, ALG2,
ALG3, ALG5, ALG6, ALG8, ALKBH2, ALKBH5, ALKBH6, ALOX12P2, ALOX15B, ALOX5AP, ALOXE3, ALPK1, ALS2CL, AMD1, AMDHD2, AMER1, AMER2, AMIGO1, AMIGO2, AMN1, AMOTL2, AMPD2, AMT, AMTN, AMZ2P1,
ANAPC10, ANAPC13, ANAPC15, ANAPC4, ANG, ANGEL1, ANGEL2, ANGPT1, ANGPTL2, ANGPTL4, ANGPTL5, ANK2, ANKHD1, ANKHD1-EIF4EBP3, ANKIB1, ANKMY2, ANKRD1, ANKRD10, ANKRD11, ANKRD13A, ANKRD13B, ANKRD13C, ANKRD13D, ANKRD17, ANKRD18A,
ANKRD2, ANKRD22, ANKRD28, ANKRD30BL, ANKRD33, ANKRD36, ANKRD37, ANKRD39, ANKRD40, ANKRD42, ANKRD46, ANKRD49, ANKRD50, ANKRD53, ANKS1A, ANKS3, ANKZF1, ANLN, ANO3, ANO6, ANO8, ANP32E, ANTXR2, ANTXRL, ANXA1,
ANXA11, ANXA2, ANXA3, ANXA4, ANXA5, ANXA7, AP1AR, AP1G1, AP1M1, AP1S2, AP2A1, AP2B1, AP2M1, AP2S1, AP3B1, AP3B2, AP3D1, AP3M2, AP3S1, AP4B1, AP4E1, AP4S1, AP5M1, AP5S1, AP5Z1,
APAF1, APBA3, APBB2, APBB3, APEX1, APIP, APLF, APLP2, APOA5, APOBEC1, APOBEC3B, APOBEC3C, APOE, APOL1, APOL2, APOL6, APOLD1, APOM, APOO, APOOL, APPL1, APPL2, APTX, AQP3, AQP9,
AQR, ARAF, ARAP1, ARAP2, ARB2A, ARB2BP, ARF1, ARF3, ARF4, ARF6, ARFGAP3, ARFIP1, ARFIP2, ARFRP1, ARG2, ARGLU1, ARHGAP1, ARHGAP10, ARHGAP11A, ARHGAP11B, ARHGAP17, ARHGAP21, ARHGAP22, ARHGAP24, ARHGAP27,
ARHGAP32, ARHGAP40, ARHGAP5, ARHGAP5-AS1, ARHGAP9, ARHGDIA, ARHGDIB, ARHGEF1, ARHGEF10, ARHGEF12, ARHGEF16, ARHGEF17, ARHGEF38, ARHGEF5, ARID1A, ARID1B, ARID3A, ARID3B, ARID4A, ARID4B, ARID5A, ARID5B, ARIH1, ARIH2, ARIH2OS,
ARK2N, ARL13B, ARL14, ARL14EP, ARL15, ARL16, ARL2BP, ARL4A, ARL5B, ARL6IP1, ARL6IP5, ARL8B, ARMC1, ARMC10, ARMC12, ARMC5, ARMC6, ARMC9, ARMCX5, ARMCX5-GPRASP2, ARMH1, ARMH3, ARNT, ARPC1B, ARPC3,
ARPC4, ARPC4-TTLL3, ARPC5, ARPC5L, ARRB2, ARRDC3, ARRDC4, ARSB, ARSI, ARSK, ARSL, ART1, ART4, ARV1, ASAH1, ASAP1, ASB1, ASB16-AS1, ASB3, ASB5, ASB6, ASB7, ASB8, ASB9, ASCC2,
ASCC3, ASCL2, ASF1A, ASF1B, ASH1L, ASH2L, ASNS, ASPH, ASPM, ASPN, ASRGL1, ASS1, ASTE1, ASXL1, ASXL2, ATAD2, ATAD2B, ATAD5, ATE1, ATF2, ATF3, ATF5, ATF6, ATF6B, ATF7,
ATF7IP2, ATG101, ATG12, ATG13, ATG14, ATG16L1, ATG2A, ATG2B, ATG3, ATG4A, ATG4C, ATG7, ATG9A, ATIC, ATL2, ATL3, ATMIN, ATN1, ATP11A, ATP11C, ATP13A1, ATP2B4, ATP2C1, ATP5F1B, ATP5F1C,
ATP5F1E, ATP5MC1, ATP5MC2, ATP5MG, ATP5MJ, ATP5PD, ATP5PF, ATP5PO, ATP6AP2, ATP6V0A1, ATP6V0D1, ATP6V0E1, ATP6V1A, ATP6V1B2, ATP6V1C1, ATP6V1C2, ATP6V1D, ATP6V1G2, ATP6V1G3, ATP6V1H, ATP8B3, ATP9A, ATP9B, ATPAF2, ATPSCKMT,
ATR, ATXN1, ATXN2L, ATXN3, ATXN7, ATXN7L1, AUNIP, AUP1, AURKA, AURKAIP1, AURKB, AVL9, AVPI1, AVPR2, AXDND1, AXIN2, AXL, AZI2, AZIN1, B2M, B3GALNT1, B3GALNT2, B3GAT3, B3GLCT, B3GNT3,
B3GNT4, B3GNT5, B3GNT6, B4GALT1, B4GALT2, B4GALT4, B4GALT5, B9D1, B9D2, BABAM1, BABAM2, BACC1, BACE2, BACH2, BAD, BAG1, BAG3, BAG4, BAK1, BANF1, BANP, BAP1, BARD1, BARX2, BASP1,
BATF, BATF2, BATF3, BAX, BAZ1A, BAZ1B, BAZ2A, BAZ2B, BBC3, BBIP1, BBLN, BBOF1, BBOX1, BBS12, BBS4, BBS7, BCAM, BCAP29, BCAR3, BCAS2, BCAS3, BCDIN3D, BCKDHA, BCL10, BCL2A1,
BCL2L11, BCL2L12, BCL2L14, BCL2L2, BCL2L2-PABPN1, BCL3, BCL6, BCL9L, BCLAF1, BCO2, BCR, BCRP2, BCS1L, BDH2, BDKRB1, BDKRB2, BDNF-AS, BECN1, BEND6, BET1, BFAR, BFSP1, BHLHE40, BHLHE41, BICD1,
BICDL3P, BIN3, BIRC2, BIRC3, BIVM, BKGD, BLCAP, BLM, BLOC1S1, BLOC1S1-RDH5, BLOC1S2, BLOC1S3, BLOC1S4, BLOC1S5, BLOC1S5-TXNDC5, BLOC1S6, BLVRB, BLZF1, BMAL2, BMF, BMP10, BMP2K, BMPR1B, BMPR2, BNC1,
BNIP1, BNIP2, BNIP3L, BOD1, BOD1L1, BOLA1, BOP1, BPGM, BPNT1, BRCA1, BRCA2, BRD4, BRD8, BRF1, BRF2, BRI3, BRI3BP, BRIP1, BRIX1, BRK1, BRMS1, BRMS1L, BROX, BRPF1, BRWD1,
BRWD1-AS1, BRWD3, BSDC1, BSG, BSN, BSN-DT, BST2, BTAF1, BTBD1, BTBD10, BTBD19, BTBD3, BTBD7, BTBD8, BTC, BTD, BTF3, BTF3L4, BTG1, BTG2, BTG3, BTN2A2, BTRC, BUB3, BUD13,
BUD31, BYSL, BZW1, BZW2, C10orf67, C10orf90, C11orf16, C11orf24, C11orf42, C11orf58, C11orf71, C11orf86, C11orf91, C12orf57, C12orf60, C12orf71, C12orf75, C14orf119, C15orf40, C15orf61, C15orf62, C16orf46, C16orf95, C17orf100, C17orf58,
C17orf67, C18orf32, C19orf12, C19orf25, C19orf33, C19orf48P, C19orf53, C1D, C1GALT1, C1GALT1C1, C1orf116, C1orf122, C1orf159, C1orf174, C1orf198, C1orf21, C1orf216, C1orf226, C1orf74, C1QBP, C1QTNF1, C1QTNF6, C1QTNF7, C1R, C1RL,
C1RL-AS1, C1S, C20orf141, C20orf144, C20orf202, C21orf91, C2CD3, C2CD4A, C2CD5, C2orf42, C2orf69, C2orf76, C3, C3AR1, C3orf18, C3orf38, C3orf52, C4BPA, C4orf33, C4orf36, C4orf46, C5AR1, C5AR2, C5orf15, C5orf34,
C5orf46, C6orf132, C6orf52, C6orf89, C7orf25, C8orf44, C8orf44-SGK3, C8orf58, C8orf74, C8orf82, C9orf43, C9orf72, C9orf85, CA13, CA5B, CA5BP1, CAAP1, CAB39, CAB39L, CABIN1, CABLES2, CACHD1, CACNA2D1, CACNB2, CACTIN,
CACUL1, CACYBP, CAD, CADM3, CAGE1, CALB2, CALCOCO1, CALCOCO2, CALCRL, CALD1, CALM2, CALU, CAMK2D, CAMKK2, CAMKMT, CAMLG, CAMP, CAMSAP1, CAMSAP2, CAMTA1, CAND1, CANT1, CAP1, CAPN1, CAPN15,
CAPN2, CAPN8, CAPNS1, CAPNS2, CAPRIN2, CAPS2, CAPZA1, CAPZA2, CARD16, CARD17P, CARD19, CARD6, CARD8, CARHSP1, CARM1, CARS1, CARS2, CASC2, CASC3, CASKIN2, CASP1, CASP10, CASP14, CASP2, CASP4,
CASP6, CASP7, CASP8, CASP8AP2, CASP9, CAST, CASZ1, CATSPERD, CATSPERG, CAV1, CAV2, CBARP, CBFA2T2, CBL, CBLB, CBLC, CBLN3, CBR3, CBX3, CBX3P2, CBX4, CBX5, CBX6, CC2D2B, CCAR1,
CCAR2, CCDC102B, CCDC107, CCDC112, CCDC12, CCDC121, CCDC124, CCDC126, CCDC13, CCDC14, CCDC142, CCDC146, CCDC149, CCDC15, CCDC150, CCDC159, CCDC163, CCDC167, CCDC169, CCDC169-SOHLH2, CCDC174, CCDC18, CCDC186, CCDC198, CCDC24,
CCDC28A, CCDC28B, CCDC3, CCDC32, CCDC47, CCDC50, CCDC51, CCDC6, CCDC61, CCDC7, CCDC70, CCDC71L, CCDC73, CCDC77, CCDC80, CCDC82, CCDC85B, CCDC85C, CCDC88A, CCDC88C, CCDC9, CCDC90B, CCDC9B, CCL2, CCL20,
CCL26, CCM2, CCN1, CCN2, CCNB1, CCNB1IP1, CCNC, CCND1, CCND3, CCNE2, CCNF, CCNG1, CCNG2, CCNH, CCNI, CCNK, CCNL1, CCNL2, CCNO, CCNP, CCNT1, CCNYL1, CCP110, CCPG1, CCR10,
CCR3, CCSAP, CCSER1, CCT3, CCT4, CCT5, CCT6A, CCT6A2P, CCT8, CD109, CD14, CD151, CD164, CD1D, CD248, CD274, CD2BP2, CD300C, CD300E, CD300LD, CD320, CD38, CD40, CD46, CD55,
CD63, CD68, CD82, CD83, CD9, CDADC1, CDC20, CDC23, CDC25A, CDC25B, CDC25C, CDC26, CDC27, CDC37, CDC37L1, CDC40, CDC42, CDC42BPA, CDC42BPG, CDC42EP1, CDC42EP2, CDC42EP4, CDC42EP5, CDC45, CDC5L,
CDC7, CDC73, CDCA2, CDCA4, CDCA5, CDCA7, CDCA7L, CDCP1, CDCP2, CDH13, CDH16, CDH2, CDH3, CDIPT, CDK1, CDK11A, CDK11B, CDK12, CDK13, CDK16, CDK19, CDK2, CDK4, CDK5, CDK5RAP2,
CDK5RAP3, CDK9, CDKAL1, CDKL1, CDKL3, CDKN1A, CDKN1B, CDKN2AIP, CDKN2C, CDKN2D, CDNF, CDRT15P3, CDS2, CDV3, CDYL, CEACAM1, CEBPD, CEBPZ, CECR7, CELF1, CELSR1, CELSR3, CEMIP, CENATAC, CENPA,
CENPC, CENPF, CENPH, CENPL, CENPN, CENPO, CENPP, CENPQ, CENPT, CENPU, CENPW, CEP104, CEP112, CEP120, CEP126, CEP131, CEP135, CEP152, CEP162, CEP164, CEP170, CEP250, CEP290, CEP295, CEP350,
CEP41, CEP44, CEP57, CEP57L1, CEP63, CEP70, CEP78, CEP85L, CEP89, CEP95, CEPT1, CERS2, CERS5, CERT1, CES2, CES4A, CES5A, CETN3, CETN4P, CFAP119, CFAP126, CFAP144, CFAP144P1, CFAP184, CFAP20,
CFAP299, CFAP36, CFAP418, CFAP43, CFAP52, CFAP58, CFAP68, CFAP70, CFAP73, CFAP97, CFH, CFI, CFL1, CFL2, CFLAR, CFLAR-AS1, CGGBP1, CGRRF1, CH25H, CHAF1A, CHAF1B, CHCHD2, CHCHD4, CHCHD5, CHD1L,
CHD2, CHD4, CHD6, CHD7, CHD8, CHDH, CHEK1, CHEK2, CHERP, CHI3L1, CHI3L2, CHIC2, CHLSN, CHM, CHML, CHMP1B, CHMP2B, CHMP4A, CHMP4B, CHMP4C, CHMP5, CHORDC1, CHPF, CHRAC1, CHRNA5,
CHRNA6, CHRNA9, CHRNB1, CHRNE, CHST11, CHST15, CHSY1, CHSY3, CHTF8, CHTOP, CHUK, CHURC1, CHURC1-FNTB, CIART, CIC, CIDEB, CIDECP1, CIITA, CIMAP2, CIMIP5, CIMIP6, CINP, CIPC, CIRBP, CIRBP-AS1,
CIRSR, CISD1, CISD2, CISH, CIT, CITED2, CITED4, CKAP4, CKS1B, CKS2, CLASP1, CLASRP, CLCA1, CLCA2, CLCA4, CLCF1, CLCN2, CLCN3, CLCN4, CLCN6, CLDN12, CLDN16, CLDN17, CLDN25, CLDN7,
CLDND1, CLEC14A, CLEC16A, CLEC2B, CLEC2D, CLEC4C, CLEC5A, CLEC9A, CLGN, CLHC1, CLIC2, CLIC4, CLIP1, CLIP4, CLK1, CLK2, CLK4, CLLU1, CLMB, CLN8, CLNS1A, CLOCK, CLP1, CLPB, CLPP,
CLPSL1, CLPX, CLRN1, CLRN1-AS1, CLRN2, CLSTN1, CLTB, CLTC, CLTCL1, CLU, CLUH, CLUHP3, CLYBL, CMAHP, CMBL, CMC1, CMC2, CMIP, CMPK1, CMPK2, CMTM2, CMTM4, CNBP, CNDP2, CNIH1,
CNIH4, CNKSR3, CNOT1, CNOT3, CNOT4, CNOT6, CNOT6L, CNOT7, CNOT8, CNP, CNPY2, CNPY3, CNPY4, CNRIP1, CNST, CNTN1, CNTN3, CNTNAP1, CNTNAP3B, CNTROB, COA4, COA6, COASY, COBL, COBLL1,
COG1, COG3, COG4, COG5, COG7, COL12A1, COL13A1, COL16A1, COL17A1, COL18A1, COL1A1, COL4A1, COL4A2, COL4A5, COL4A6, COL6A5, COL7A1, COL8A1, COLEC10, COLGALT1, COMMD2, COMMD3, COMMD3-BMI1, COPA, COPB2,
COPE, COPS2, COPS3, COPS4, COPS5, COPS6, COPS7A, COPS7B, COPS8, COPZ1, COQ10B, COQ5, COQ7, COQ8A, COQ8B, CORO1C, COTL1, COX10, COX14, COX15, COX16, COX17, COX18, COX20, COX5A,
COX5B, COX6A2, COX6B1, COX6B2, COX7A2, COX7A2L, COX7C, COX8A, CPA4, CPAMD8, CPAP, CPD, CPEB2, CPEB3, CPN2, CPNE1, CPNE8, CPOX, CPPED1, CPSF3, CPSF7, CPT1A, CPT2, CPVL, CRABP2,
CRADD, CRB3, CREB1, CREB3, CREB3L2, CREB3L4, CREBL2, CREBRF, CREG1, CRH, CRIP2, CRK, CRKL, CRLF3, CRLS1, CROT, CRTAP, CRTC2, CRY1, CRYBA2, CRYBG1, CRYGC, CRYGN, CRYL1, CRYM,
CRYZ, CS, CSF1, CSF1R, CSF2, CSF3, CSGALNACT1, CSGALNACT2, CSK, CSNK1A1, CSNK1E, CSNK1G1, CSNK1G2, CSNK1G3, CSRNP1, CSRP1, CSRP2, CSRP3, CST3, CST6, CSTA, CSTF1, CSTF2T, CSTF3, CT62,
CTBP1, CTBP1-DT, CTBS, CTDNEP1, CTDP1, CTDSP1, CTDSP2, CTDSPL2, CTF1, CTH, CTIF, CTNNA1, CTNNAL1, CTNNBL1, CTNND1, CTR9, CTSA, CTSB, CTSC, CTSD, CTSE, CTSO, CTSS, CTSV, CTTN,
CTTNBP2NL, CTU1, CUEDC1, CUEDC2, CUL2, CUL4A, CUL5, CUL7, CUTA, CUTC, CWC22, CWC25, CWC27, CWF19L1, CXADR, CXCL1, CXCL10, CXCL11, CXCL14, CXCL16, CXCL17, CXCL2, CXCL3, CXCL8, CXCR1,
CXorf58, CXXC1, CYB561, CYB561A3, CYB561D2, CYB5B, CYB5D1, CYB5D2, CYB5R1, CYB5R4, CYBC1, CYBRD1, CYCS, CYFIP1, CYP1B1, CYP20A1, CYP24A1, CYP27B1, CYP46A1, CYP4F11, CYREN, CYSRT1, CYTH2, CYTH4, DAB2,
DACT2, DACT3, DAD1, DAG1, DAGLB, DALRD3, DANCR, DAO, DAP, DAPK3, DAPP1, DARS1, DARS2, DAW1, DBF4, DBF4B, DBI, DBT, DCAF11, DCAF12, DCAF13, DCAF15, DCAF16, DCAF17, DCAF5,
DCAF6, DCAF8, DCAKD, DCBLD2, DCDC1, DCDC2B, DCLRE1B, DCLRE1C, DCP1A, DCP2, DCPH1, DCPS, DCTN2, DCTN4, DCTN6, DCTPP1, DCUN1D3, DCUN1D4, DCUN1D5, DDA1, DDAH1, DDB1, DDB2, DDI2, DDIAS,
DDIT3, DDIT4, DDX1, DDX10, DDX11, DDX12P, DDX17, DDX18, DDX19A, DDX19B, DDX21, DDX23, DDX25, DDX27, DDX39B, DDX3X, DDX41, DDX42, DDX46, DDX47, DDX49, DDX5, DDX50, DDX56, DDX59,
DDX6, DDX60L, DEAF1, DECR1, DEDD, DEDD2, DEF6, DEFB134, DEGS1, DEK, DENND1B, DENND2C, DENND3, DENND4A, DENND5B, DENND6A, DENR, DEPDC4, DEPDC5, DEPP1, DERA, DERL1, DERL2, DESI1, DESI2,
DFFA, DFFB, DGAT1, DGCR8, DGKA, DGKE, DGKH, DGKZ, DGLUCY, DGUOK, DHCR24, DHCR7, DHFR2, DHPS, DHRS1, DHRS12, DHRS13, DHRS3, DHRS4L1, DHRS7, DHRS7C, DHTKD1, DHX15, DHX30, DHX32,
DHX33, DHX35, DHX37, DHX38, DHX40, DHX8, DIAPH1, DIAPH2, DICER1, DICER1-AS1, DIDO1, DIMT1, DIRAS1, DIRC1, DIS3, DISC1, DISC2, DIXDC1, DKFZP434J0226, DKFZP586I1420, DKK1, DKK4, DKKL1, DLAT, DLD,
DLEU1, DLEU2, DLEU2L, DLG1, DLG2, DLG4, DLGAP5, DLX1, DLX2, DMBX1, DMKN, DMTF1, DMTN, DMWD, DMXL1, DNAAF19, DNAAF2, DNAAF3, DNAAF8, DNAH12, DNAH14, DNAH5, DNAH7, DNAI7, DNAJA1,
DNAJA2, DNAJA3, DNAJA4, DNAJB1, DNAJB11, DNAJB12, DNAJB14, DNAJB2, DNAJB4, DNAJB5, DNAJB6, DNAJB9, DNAJC1, DNAJC12, DNAJC14, DNAJC16, DNAJC19, DNAJC2, DNAJC21, DNAJC22, DNAJC24, DNAJC27, DNAJC27-AS1, DNAJC28, DNAJC3,
DNAJC4, DNAJC5B, DNAJC5G, DNAJC9, DNAJC9-AS1, DNAL1, DNASE1L1, DNASE1L3, DNASE2, DNLZ, DNM1L, DNM2, DNM3, DNM3OS, DNMBP, DNPH1, DNTTIP2, DOC2B, DOCK4, DOCK5, DOCK7, DOK7, DOLK, DOLPP1, DONSON,
DORIP1, DPAGT1, DPF3, DPH1, DPH3, DPH3P1, DPH5, DPM3, DPP3, DPY19L2P1, DPY19L2P3, DPY19L3, DPY19L4, DPYD, DPYSL3, DQX1, DRAM2, DRAXIN, DRC2, DRC8, DRICH1, DSC2, DSC3, DSCAM, DSG2,
DSG3, DSP, DST, DSTN, DSTYK, DTD2, DTL, DTNB, DTNBP1, DTWD1, DTWD2, DTX3L, DTYMK, DUS3L, DUS4L, DUSP1, DUSP10, DUSP13B, DUSP14, DUSP16, DUSP19, DUSP21, DUSP22, DUSP23, DUSP28,
DUSP3, DUSP4, DUSP5, DUSP6, DUSP7, DUT, DXO, DYM, DYNC1I2, DYNC2H1, DYNLL2, DYNLRB1, DYNLT1, DYNLT3, DYRK1A, DYRK1B, DYRK3, DYSF, DZIP1L, DZIP3, E2F1, E2F3, E2F4, E2F5, E2F6,
E2F7, E2F8, E4F1, EAF1, EAF2, EARS2, EBF1, EBI3, EBPL, ECE2, ECH1, ECHDC1, ECHDC2, ECSCR, ECT2L, EDA, EDA2R, EDAR, EDEM2, EDEM3, EDN1, EDN2, EDNRA, EDRF1, EEA1,
EED, EEF1A1, EEF1B2, EEF1D, EEF1E1, EEF1E1-BLOC1S5, EEF1G, EEF2, EEF2K, EFCAB13, EFCAB14, EFEMP2, EFHD1, EFL1, EFNA1, EFNA5, EFNB2, EFR3A, EFR3B, EFTUD2, EGFR, EGLN1, EGLN2, EGOT, EGR1,
EGR2, EHBP1L1, EHD1, EHD4, EHF, EHHADH, EID2, EIF1, EIF1AD, EIF1AX, EIF1B, EIF2A, EIF2AK3, EIF2AK4, EIF2B2, EIF2B3, EIF2B4, EIF2B5, EIF2S1, EIF2S2, EIF2S3, EIF3A, EIF3D, EIF3E, EIF3F,
EIF3G, EIF3H, EIF3I, EIF3K, EIF3L, EIF4A1, EIF4A2, EIF4A3, EIF4B, EIF4E, EIF4E2, EIF4EBP2, EIF4EBP3, EIF4G1, EIF5, EIF5A, EIF5A2, EIF5B, EIF6, ELAC2, ELANE, ELAVL2, ELF1, ELF3, ELK3,
ELK4, ELL, ELL2, ELMO2, ELMOD3, ELOVL1, ELOVL3, ELOVL5, ELOVL6, ELOVL7, ELP3, ELP5, EMB, EMC2, EMC3, EMC9, EMG1, EML3, EML6, EMP1, EMSY, ENAH, ENC1, ENGASE, ENO1,
ENO1-AS1, ENOSF1, ENOX2, ENSA, ENTPD2, ENTPD3, ENTPD3-AS1, ENTPD4, ENTPD5, ENTPD6, ENTREP3, ENY2, EOGT, EOLA1, EOLA2, EP300, EPAS1, EPB41, EPB41L2, EPB41L4A, EPB41L5, EPB42, EPC1, EPC2, EPCIP-AS1,
EPG5, EPGN, EPHA2, EPHA5, EPHA6, EPHB4, EPHX2, EPHX4, EPM2A, EPN3, EPPK1, EPRS1, EPS8, EPS8L2, EPS8L3, EPX, ERAL1, ERBB2, ERBIN, ERCC1, ERCC5, ERCC6, ERCC6L2, ERCC8, EREG,
ERF, ERG28, ERGIC1, ERGIC2, ERGIC3, ERH, ERI1, ERI2, ERLEC1, ERLIN1, ERMARD, ERO1A, ERO1B, ERP44, ESD, ESF1, ESM1, ESPN, ESPNL, ESR2, ESRP1, ESRP2, ESS2, ESYT1, ESYT3,
ETF1, ETFA, ETFB, ETFDH, ETHE1, ETNK1, ETS2, ETV1, ETV3, ETV4, ETV6, ETV7, EVA1C, EVI2A, EVI2B, EVI5L, EXD2, EXO1, EXOC1, EXOC2, EXOC3L1, EXOC4, EXOC5, EXOC6B, EXOSC1,
EXOSC2, EXOSC4, EXOSC5, EXPH5, EXT1, EXT2, EXTL2, EYA1, EZH2, EZR, F11R, F2RL1, F3, F5, FAAH2, FAAP100, FAAP20, FAAP24, FADD, FADS3, FAF1, FAF2, FAIM, FAM110A, FAM110C,
FAM111A, FAM111B, FAM114A2, FAM120A, FAM120AOS, FAM131A, FAM135A, FAM13A, FAM13B, FAM151B, FAM161A, FAM162A, FAM167B, FAM168B, FAM177A1, FAM184A, FAM185A, FAM241A, FERRY3, FHIP1A, FHIP1B, FHIP2B, FIRRM, FLACC1, FMC1,
GASK1A, GASK1B, GATD3, GET3, GOLM2, GON7, GPAT3, GPAT4, HAPSTR1, HDHD5-AS1, HIKESHI, HPF1, HROB, HYCC1, IFTAP, ILRUN, INAVA, INTS6L, KICS2, KPLCE, KYAT3, LINC02693, LINC02914, LINC03040, LINC03042,
LTAP1, MCUB, MIA2, MIDEAS, MINDY3, MINDY4, MIR4453HG, MIR646HG, MIX23, MTNAP1, MYG1, NAXD, NIBAN1, NIBAN2, NKAPD1, NOCT, ODAD1, ODAD3, ODAPH, ODR4, PAXX, PCOTH, PEX39, PHETA1, PJVK,
POLR1G, PRMT2IP, PRXL2C, PSME3IP1, RAB5IF, RAMAC, RBIS, REX1BD, RHEX, RIGI, RIMOC1, RLIG1, RTL10, RTL8A, S1PR3, SAMTOR, SELENOH, SELENOI, SHISAL2B, SHLD1, SIRAL1, SLC49A4, SLF1, SLF2, SMIM29,
SNHG32, SPATA31G1, SPMIP3, SPMIP5, SPRING1, STMP1, STYXL2, TAFA1, TEDC1, TEDC2, TIMCC, TIMM29, TMEM267, TMEM273, TOGARAM1, TOP6BL, TRAPPC14, TRIR, TRMO, UQCC6, UTP25, UTP4, VCF1, VCF2, VMA22,
VPS26C, VPS35L, VPS50, VSIR, WASHC3, WDCP, XTBD1, YJU2, ZFTA, ZFTRAF1, ZNF22-AS1, ZNG1C, ZNG1E
